RP11-1149O23.3
Homo sapiens, miEAA, NPInter precursor

microRNAs (2):
hsa-mir-181c, hsa-mir-181d
